Compound: PD227386
Species: Homo sapiens
Database: Probes & Drugs

Targets (5):
- AMPC: biochemical pActivity 4.45
- FFP: biochemical pActivity 4.45
- KDM4E (lysine demethylase 4E): biochemical pActivity 4.4
- MAPT (microtubule associated protein tau): biochemical pActivity 4.9
- PKM (pyruvate kinase M1/2): biochemical pActivity 5.45
